Organism: Drosophila melanogaster
Source: Alliance of Genome Resources disease annotations

Associated genes (2):
- Rab3-GAP (Rab3 GTPase activating protein): implicated, CEA (Df(2L)ED761|Mi{MIC}Rab3-GAP<MI11001>) PMID:32248620; CEA (P{GD12118}unspecified) PMID:32248620; CEA (Mi{MIC}Rab3-GAP<MI11001>) PMID:32248620; 1 more
- Rab3GAP1 (RAB3 GTPase activating protein subunit 1): implicated, CEA (P{GD10413}unspecified) PMID:32248620; CEA (P{NIG.31935R}unspecified) PMID:32248620

Further genes annotated to more specific terms (2):
Rab18, CG17883

Disease: Warburg micro syndrome
A syndrome characterized by severe intellectual disability, microcephaly, congenital cataract, microcornea, microphthalmia, agenesis or hypoplasia of the corpus callosum and hypogenitalism.
Identifier: DOID:0060237
Synonyms: micro syndrome; polyneuropathy, ocular abnormalities and neuronal vacuolation; WARBM; Warburg Sjo Fledelius syndrome
Parent terms: is a autosomal recessive disease; is a intellectual disability; is a microcephaly; is a hypogonadism; is a syndrome; is a optic atrophy; is a cataract; is a Multiple Abnormalities
Child terms with annotated genes: Warburg micro syndrome 1 (1); Warburg micro syndrome 2 (1); Warburg micro syndrome 3 (1); Warburg micro syndrome 4 (1)
